microRNA set: regulation of intraciliary retrograde transport (GO:1905799)
Species: Homo sapiens
Database: miEAA, GO Annotations indirect mature

microRNAs (38):
- hsa-miR-3689c
- hsa-miR-6513-5p
- hsa-miR-1827
- hsa-miR-7106-5p
- hsa-miR-624-3p
- hsa-miR-3665
- hsa-miR-4736
- hsa-miR-450a-1-3p
- hsa-miR-30c-2-3p
- hsa-miR-3974
- hsa-miR-3165
- hsa-miR-30b-3p
- hsa-miR-6883-5p
- hsa-miR-3913-5p
- hsa-miR-6799-5p
- hsa-miR-218-5p
- hsa-miR-125b-2-3p
- hsa-miR-4728-5p
- hsa-miR-6785-5p
- hsa-miR-6779-5p
- hsa-miR-6808-5p
- hsa-miR-30c-1-3p
- hsa-miR-6893-5p
- hsa-miR-6089
- hsa-miR-6788-5p
- hsa-miR-3689b-3p
- hsa-miR-3122
- hsa-miR-887-5p
- hsa-miR-4457
- hsa-miR-133a-3p
- hsa-miR-3689a-3p
- hsa-miR-1273h-5p
- hsa-miR-940
- hsa-miR-383-3p
- hsa-miR-7977
- hsa-miR-6780a-5p
- hsa-miR-149-3p
- hsa-miR-513b-5p
